# excessive blebbing early emb

Organism: Caenorhabditis elegans
Source: WormBase phenotype annotations

Excessive shaking and movements are seen in the cell membrane or cytoplasm of one-cell or two-cell embryos.

Genes whose perturbation gives this phenotype (61):
- npp-9 (Nuclear Pore complex Protein): (RNAi) WBPaper00005599
- pri-2 (DNA primase large subunit): (RNAi) WBPaper00005599
- ima-2 (Importin subunit alpha-2): (RNAi) WBPaper00005599
- air-1 (Aurora kinase): (RNAi) WBPaper00005599
- T04A8.7 (1,4-alpha-glucan branching enzyme): (RNAi) WBPaper00005599
- rpb-11 (putative DNA-directed RNA polymerase II subunit RPB11): (RNAi) WBPaper00005599
- pid-3 (Protein pid-3): (RNAi) WBPaper00005599
- ify-1 (Securin-like protein): (RNAi) WBPaper00005599
- pod-1 (Coronin-7): (RNAi) WBPaper00038345
- mbk-2 (Dual specificity tyrosine-phosphorylation-regulated kinase mbk-2): (RNAi) WBPaper00005599
- pold-1 (DNA polymerase delta catalytic subunit): (RNAi) WBPaper00005599
- lig-1 (DNA ligase 1): (RNAi) WBPaper00005599
- skr-1 (Skp1-related protein): (RNAi) WBPaper00005129
- rga-3 (Rho-GAP domain-containing protein): (RNAi) WBPaper00005599
- mei-1 (Meiotic spindle formation protein mei-1): (RNAi) WBPaper00005599
- rpn-3 (26S proteasome non-ATPase regulatory subunit 3): (RNAi) WBPaper00005599
- lrr-1 (PIF1/LRR1 pleckstrin homology domain-containing protein): (RNAi) WBPaper00005599
- ndc-80 (Kinetochore protein ndc-80): (RNAi) WBPaper00005599
- cpsf-2 (putative cleavage and polyadenylation specificity factor subunit 2): (RNAi) WBPaper00005599
- mel-28 (Protein mel-28): (RNAi) WBPaper00005599
- rsa-1 (Serine/threonine-protein phosphatase 2A regulatory subunit rsa-1): (RNAi) WBPaper00005599
- cin-4 (DNA topoisomerase-like protein cin-4): (RNAi) WBPaper00005599
- lin-5 (Spindle apparatus protein lin-5): (RNAi) WBPaper00005599
- spd-2 (Spindle-defective protein 2): (RNAi) WBPaper00005599
- ZK1127.5 (putative RNA 3'-terminal phosphate cyclase-like protein): (RNAi) WBPaper00005599
- pcn-1 (Proliferating cell nuclear antigen): (RNAi) WBPaper00005599
- top-2 (DNA topoisomerase 2 top-2): (RNAi) WBPaper00005599
- cyb-3 (G2/mitotic-specific cyclin-B3): (RNAi) WBPaper00005599
- taf-5 (Transcription initiation factor TFIID subunit 5): (RNAi) WBPaper00005599
- vrk-1 (Serine/threonine-protein kinase VRK1): (RNAi) WBPaper00005599
- rfc-1 (Replication factor C subunit 1): (RNAi) WBPaper00005599
- klp-18 (Kinesin motor domain-containing protein): (RNAi) WBPaper00005599
- npl-4.1 (Nuclear protein localization protein 4 homolog 1): (RNAi) WBPaper00005599
- ctr-9 (RNA polymerase-associated protein CTR9): (RNAi) WBPaper00005599
- rpa-1 (putative replication factor A 73 kDa subunit): (RNAi) WBPaper00005599
- skr-2 (Skp1-related protein): (RNAi) WBPaper00005129
- sds-22 (Protein phosphatase 1 regulatory subunit SDS22 homolog): (RNAi) WBPaper00005599
- eftu-2 (Tr-type G domain-containing protein): (RNAi) WBPaper00005599
- atad-3 (ATPase family AAA domain-containing protein 3): (RNAi) WBPaper00005599
- rnr-2 (Ribonucleoside-diphosphate reductase small chain): (RNAi) WBPaper00005599
- mcm-5 (DNA replication licensing factor mcm-5): (RNAi) WBPaper00005599
- ddx-23 (putative ATP-dependent RNA helicase DDX23): (RNAi) WBPaper00005599
- npl-4.2 (Nuclear protein localization protein 4 homolog 2): (RNAi) WBPaper00005599
- pri-1 (DNA primase small subunit): (RNAi) WBPaper00005599
- spd-5 (Spindle-defective protein 5): (RNAi) WBPaper00005599
- knl-3 (Kinetochore NuLl): (RNAi) WBPaper00005599
- dut-1 (dUTP diphosphatase): (RNAi) WBPaper00005599
- rfc-3 (Replication factor C subunit 3): (RNAi) WBPaper00005599
- rnr-1 (Ribonucleoside-diphosphate reductase large subunit): (RNAi) WBPaper00005599
- rpn-9 (26S proteasome non-ATPase regulatory subunit 13): (RNAi) WBPaper00005599
- tbg-1 (Tubulin gamma chain): (RNAi) WBPaper00005599
- T10B5.3 (Small-subunit processome Utp12 domain-containing protein;Utp12 domain-containing protein): (RNAi) WBPaper00005599
- mcm-6 (DNA replication licensing factor mcm-6): (RNAi) WBPaper00005599
- cdl-1 (Histone RNA hairpin-binding protein): (RNAi) WBPaper00005599
- K07C11.11 (ncRNA): (RNAi) WBPaper00005599
- T24C4.5 (DNA primase): (RNAi) WBPaper00005599
- dli-1 (Dynein light intermediate chain): (RNAi) WBPaper00005599
- rfc-4 (Replication factor C subunit 4): (RNAi) WBPaper00005599
- F33D11.10 (RNA helicase): (RNAi) WBPaper00005599
- aspm-1 (Calponin-homology (CH) domain-containing protein): (RNAi) WBPaper00005599
- puf-3 (PUM-HD domain-containing protein): (RNAi) WBPaper00005599

Identifier: WBPhenotype:0001080
Parent terms: is a cytoplasmic dynamics defective early emb
